# ETV4 (ETS variant transcription factor 4)

Organism: Homo sapiens
Source: ChEA3, GTEx co-expression library
Content: the 300 genes whose expression follows the factor's most closely across GTEx samples

Co-expressed genes (300):
HMGA1, GARS1, SLC7A1, SF3B3, EIF5A, ASCC3, LMNB2, NPM3, EPRS1, DKC1, SLC35F2, RPL22L1, IARS1, GNL3, SRP72, UBE2Z, FAM24B, RARS1, CDCA4, NUP205, NEIL3, CDKN2A, ABCE1, SSRP1, POLE2,
LRBA, AMMECR1, RPS2, MRPL17, QSER1, ANXA2, RPSA, GOLGA2, FAM86EP, PRRC1, CHEK1, SET, NDC1, RBBP8, SEC13, ASPM, ZC3HAV1L, RPLP0, CENPA, SERBP1, FANCB, MELK, PRKDC, PAICS, TM9SF4,
RCC2, SLX4IP, TARS1, ERCC6L, DCAF13, CDK1, TFG, PTBP1, TMED3, BUB3, SNRPF, TUBA1C, FBXO22, SRSF9, DENR, GAR1, CKAP2L, KIF4A, NPM1, CNOT9, COPZ1, E2F7, XPOT, GNAS-AS1, KIF14,
PPP1R14B, RAD54B, UCK2, LARGE2, TVP23B, IFNE, CCNA2, CCNB1, BMAL2, KIF23, TICRR, UBA6, UBE2C, LRRC8E, COPB1, CDK4, EXO1, CDCP1, ACBD3, WDHD1, ZNF215, FRMD6, CCND1, NME2, ZBTB9,
RHNO1, RPL6, NAT10, IGF2BP3, ARHGAP11A, SHMT2, PUM3, RPL35, KIF18B, UMPS, SPC25, ECT2, CAD, PRRG2, KIF11, LRRC42, SNRPD1, SEC61A1, SNHG29, GORASP2, CENPF, EIF4A1, RAB38, PES1, NIP7,
LEO1, EIF6, NUCLEOLIN, CRYBG1, CENPI, CHEK2, NIBAN2, FBL, WDR4, RPS19, KIF20B, FAM86C2P, CENPE, MKI67, RACK1, MACC1, WDR36, RAN, CDT1, SKA3, INTS14, TMED9, CENPK, AEN, HEATR1,
PIMREG, GTF3C2, SCFD1, AURKB, CRBN, NOP58, PA2G4, CEP55, RPL7A, PCLAF, LNCTAM34A, AGAP2-AS1, SNRPE, MEAK7, DHX15, PMAIP1, BRCA2, PRR11, GSTP1, G3BP1, TAF1B, KDF1, PIGN, COPB2, ZDHHC5,
DGUOK-AS1, PUSL1, PRPF4, RPL7L1, SLC35A2, COX10-DT, POP1, PPAT, IKZF2, MAD2L1, RPL36, PRPF40A, POLR1C, SEC24C, RPS7, SACK1H, ZNF724, SMC4, LINC01204, GART, NRAS, SINHCAF, SH3GL1, SAP30L, SGO1,
SYNCRIP, ALDH18A1, PDCD11, NCAPG, PCNA, RRP1, RUVBL1, SLC39A9, KIFC1, APEX2, POLQ, KIF20A, EIF3I, NCAPG2, TFDP1, LINC00960, FBXW8, STIL, MILIP, DTYMK, DEPDC1, RRM1, P4HB, CMTR2, HDGF,
PSMG3, NME1, LINC01572, RPL27A, RMI2, SHCBP1, NUSAP1, XRCC2, FAF2, SNRPD2, MAGOHB, MED8, TPX2, ZNF770, TYMS, CCDC137, PRC1, RAD51AP1, NSUN2, MRPL3, BORA, MYBBP1A, RPS10, AJUBA, MASTL,
MCM4, NOP56, HNRNPD, ENO1, CCT6A, CDK6, RNASEH2A, ZNF695, PRELID3B, PIP5KL1, CCNF, OSTC, CCT8, NOC3L, SNHG3, RPS5, FIGNL1, CKAP4, PTBP3, POLH, DLGAP5, SMIM15, ARCN1, NOB1, TTF2,
RPL8, GTF2H3, CDK7, BIRC5, NCBP1, RUMY4, SNRPB, SLC25A43, CD109, FBXO5, STT3A, HJURP, ALG10, RPS18, SKA1, HMGA2, RPL41, EIF2AK4, DCUN1D5, PYCR1, LMAN1, ESCO2, NUP37, NCAPD2, EIF3D
